Signaling: lipid: kinase PI3
Caenorhabditis elegans, WormCat

Genes (5):
aap-1 age-1 piki-1 ppk-3 vps-34
